Organism: Macaca mulatta
Source: Gene Ontology annotations
Aspect: molecular function
Evidence codes: IEA electronic annotation

Genes annotated directly (1):
- CD160 (CD160 molecule): enables, IEA

Further genes annotated to more specific terms (2):
CTSH, KLRD1

GO term: activating MHC class I receptor activity
Combining with a MHC class I protein complex to mediate signaling that activates a lymphocyte.
Identifier: GO:0032397
Parent terms: is a MHC class I receptor activity
Child terms with annotated genes: HLA-A specific activating MHC class I receptor activity (2)
